Organism: Homo sapiens
Source: Harmonizome dataset GWAS Catalog SNP-Phenotype Associations
Set type: phenotype
Association: gene-phenotype associations by manual GWAS curation
Measurement: genetic association by data aggregation from genome-wide association and other genetic association studies

Genes (10):
HPSE2, ABI3BP, PSAP, KLHL5, LOC100130503, ATG3, DCLK1, MKLN1, IGSF3, XPR1

Gene set: Asthma (childhood onset)
disease cluster belonging to disease group immune (Genetic Association Database)
Link: https://www.ebi.ac.uk/gwas/search?query=Asthma (childhood onset)
